Organism: Homo sapiens
Source: Harmonizome dataset PFOCR Pathway Figure Associations 2024
Set type: pathway
Association: protein-pathway associations extracted from figures in published literature
Measurement: association by literature curation

Genes (9):
- CD40 (CD40 molecule)
- LCK (LCK proto-oncogene, Src family tyrosine kinase)
- LTA (lymphotoxin alpha)
- LTBR (lymphotoxin beta receptor)
- NFIB (nuclear factor I B)
- REL (REL proto-oncogene, NF-kB subunit)
- RELB (RELB proto-oncogene, NF-kB subunit)
- TAB1 (TGF-beta activated kinase 1 (MAP3K7) binding protein 1)
- TIRAP (TIR domain containing adaptor protein)

Gene set: PMC2975945__F4
Characterization of the Human Pancreatic Islet Proteome by Two-Dimensional LC/MS/MS (Pathway Figure Optical Character Recognition, )
Study: PMC2975945
Link: https://pfocr.wikipathways.org/figures/PMC2975945__F4.html
